Structure: renal fat pad
Species: Mus musculus
Database: Alliance of Genome Resources curated wild-type expression
Identifier: EMAPA:36908
Parent terms: is a fat pad
Aspect: anatomical structure

Genes expressed here (7):
- Adipoq (adiponectin, C1Q and collagen domain containing): (TS28, northern) PMID:12588883
- Cebpa (CCAAT/enhancer binding protein alpha): (TS28, northern) PMID:12588883
- Fabp4 (fatty acid binding protein 4, adipocyte): (TS28, northern) PMID:12588883
- Fasn (fatty acid synthase): (TS28, northern) PMID:12588883
- Lep (leptin): (TS28, northern) PMID:12588883
- Retn (resistin): (TS28, northern) PMID:12588883
- Scd1 (stearoyl-Coenzyme A desaturase 1): (TS28, northern) PMID:12588883
